microRNA set: caveolar macromolecular signaling complex (GO:0002095)
Species: Mus musculus
Database: miEAA, GO Annotations indirect mature

microRNAs (12):
mmu-miR-153-3p mmu-miR-17-5p mmu-miR-190a-5p mmu-miR-19b-3p mmu-miR-203-3p mmu-miR-297a-5p mmu-miR-29a-3p mmu-miR-29b-3p mmu-miR-29c-3p mmu-miR-301b-3p mmu-miR-324-3p mmu-miR-340-5p
